pore-forming activity
Escherichia coli K-12, Gene Ontology annotations

An activity in which a protein is inserted into the membrane of another cell where it forms transmembrane pores. Pores disrupts the integrity of the cell membrane, resulting in deregulated ion homeostasis, cellular dysfunction, and can result in cell death.

Identifier: GO:0140911
Synonyms: pore forming activity
Parent terms: is a molecular_function
Aspect: molecular function
Evidence codes: IEA electronic annotation

Genes annotated directly (3):
- essD (putative phage lysis protein): enables, IEA
- essQ (putative prophage lysis protein EssQ): enables, IEA
- trhA (transmembrane homeostasis protein A): enables, IEA
